Organism: Canis lupus familiaris
Source: Gene Ontology annotations
Aspect: molecular function
Evidence codes: IBA biological aspect of ancestor; IEA electronic annotation

Genes annotated directly (3):
- A0A8I3P345: enables, IBA
- AHSA1: enables, IEA; IBA
- DNAJA4 (DnaJ heat shock protein family (Hsp40) member A4): enables, IBA

Genes annotated directly: enables, IBA; IEA (6):
- ATP1B1
- ATP1B3
- ATP4B
- DNAJA1 (DnaJ heat shock protein family (Hsp40) member A1)
- DNAJC19 (DnaJ heat shock protein family (Hsp40) member C19)
- NKRF (NFKB repressing factor)

Genes annotated directly: enables, IEA (12):
- TOR1AIP1 (torsin 1A interacting protein 1)
- DNAJC10 (DnaJ heat shock protein family (Hsp40) member C10)
- GTF2H4 (general transcription factor IIH subunit 4)
- ATP6AP1L
- LOC106557472 (torsin-1A-interacting protein 2-like)
- DNAJB1 (DnaJ heat shock protein family (Hsp40) member B1)
- DNAJB4 (DnaJ heat shock protein family (Hsp40) member B4)
- DNAJB2 (DnaJ heat shock protein family (Hsp40) member B2)
- HSCB (HscB mitochondrial iron-sulfur cluster cochaperone)
- ATP6AP1
- DNAJC15 (DnaJ heat shock protein family (Hsp40) member C15)
- ATP1B2

GO term: ATPase activator activity
Binds to and increases the activity of an ATP hydrolysis activity.
Identifier: GO:0001671
Synonyms: ATPase stimulator activity
Parent terms: is a molecular function activator activity
